Disease: chronic recurrent multifocal osteomyelitis
Species: Homo sapiens
Database: Alliance of Genome Resources disease annotations
Description: An osteomyelitis characterized by multiple foci of painful swelling of bones, mainly in the metaphyses of the long bones, in addition to the pelvis, the shoulder girdle and the spine.
Identifier: DOID:0060645
Synonyms: chronic multifocal osteomyelitis; chronic osteomyelitis; CMO; CRMO
Parent terms: is a spinal disease; is a osteomyelitis
Child terms with annotated genes: Majeed syndrome (1); interleukin-1 receptor antagonist deficiency (1)
Evidence codes: IAGP association of genotype and phenotype; IEA electronic annotation

Associated genes (2):
- IL1R1 (interleukin 1 receptor type 1): implicated, IAGP
- PSTPIP2 (proline-serine-threonine phosphatase interacting protein 2): implicated via orthology, IEA based on Pstpip2 (Mmu)

Further genes annotated to more specific terms (2):
LPIN2, IL1RN
